positive regulation of amyloid-beta clearance
Homo sapiens, Gene Ontology annotations

Any process that activates or increases the frequency, rate or extent of amyloid-beta clearance.

Identifier: GO:1900223
Synonyms: positive regulation of beta-amyloid clearance; up regulation of beta-amyloid clearance; up-regulation of beta-amyloid clearance; upregulation of beta-amyloid clearance
Parent terms: is a positive regulation of multicellular organismal process; is a regulation of amyloid-beta clearance
Regulates: positively regulates amyloid-beta clearance
Aspect: biological process
Evidence codes: IEA electronic annotation; IGI genetic interaction; IMP mutant phenotype; ISS sequence or structural similarity; TAS traceable author statement

Genes annotated directly (7):
- ABCA7 (ATP binding cassette subfamily A member 7): involved in, ISS
- APOE (apolipoprotein E): involved in, ISS; IEA
- IL4 (interleukin 4): involved in, ISS (occurs in microglial cell; has input ComplexPortal:CPX-1134; part of positive regulation of aggrephagy; occurs in microglial cell; has input ComplexPortal:CPX-1070); ISS (occurs in microglial cell; has input ComplexPortal:CPX-1070; part of positive regulation of aggrephagy; occurs in microglial cell; has input ComplexPortal:CPX-1134)
- LRP1 (LDL receptor related protein 1): involved in, TAS (occurs in neuron) PMID:22383525; ISS (occurs in brain microvascular endothelial cell)
- LRPAP1 (LDL receptor related protein associated protein 1): involved in, TAS PMID:22383525
- ROCK1 (Rho associated coiled-coil containing protein kinase 1): involved in, IGI with BECN1 (part of positive regulation of autophagy) PMID:27853422
- TREM2 (triggering receptor expressed on myeloid cells 2): involved in, IMP (occurs in prefrontal cortex) PMID:31235932; ISS; ISS (occurs in dentate gyrus of hippocampal formation); ISS (occurs in microglial cell; occurs in brain); 1 more
